# Chondrodysplasia Punctata

Organism: Homo sapiens
Source: Enrichr library GeDiPNet 2023
Set type: genes associated with a disease
Resource: http://gedipnet.bicnirrh.res.in/

Genes (13):
AGPS, ARSL, BMPR1B, CORO7-PAM16, DMP1, EBP, GDF5, GDF5-AS1, GNPAT, PAM16, PEX5, PEX7, PTH1R
